# MP_ENLARGED_GALLBLADDER

Organism: Mus musculus
Source: MSigDB 2026.2.Mm, Mammalian Phenotype Ontology

increased size of the gall bladder, the organ that serves as a storage reservoir for bile

Members (27):
- Aim2 (absent in melanoma 2)
- Asic3 (acid-sensing ion channel 3)
- Bicc1 (BicC family RNA binding protein 1)
- Cand1 (cullin associated and neddylation disassociated 1)
- Cckar (cholecystokinin A receptor)
- Cftr (CF transmembrane conductance regulator)
- Gm10851 (predicted gene 10851)
- Itch (itchy, E3 ubiquitin protein ligase)
- Lrrc17 (leucine rich repeat containing 17)
- Neurl4 (neuralized E3 ubiquitin protein ligase 4)
- Nr1h4 (nuclear receptor subfamily 1, group H, member 4)
- Plcb4 (phospholipase C, beta 4)
- Rnf208 (ring finger protein 208)
- Rnf5 (ring finger protein 5)
- Shank1 (SH3 and multiple ankyrin repeat domains 1)
- Shisal1 (shisa like 1)
- Sik3 (SIK family kinase 3)
- Slc10a1 (solute carrier family 10 (sodium/bile acid cotransporter family), member 1)
- Slc15a5 (solute carrier family 15, member 5)
- Sox4 (SRY (sex determining region Y)-box 4)
- Srrm1 (serine/arginine repetitive matrix 1)
- Sult1a1 (sulfotransferase family 1A, phenol-preferring, member 1)
- Tent4a (terminal nucleotidyltransferase 4A)
- Tmcc2 (transmembrane and coiled-coil domains 2)
- Tprg1 (transformation related protein 63 regulated 1)
- Vti1b (vesicle transport through interaction with t-SNAREs 1B)
- Wwox (WW domain-containing oxidoreductase)

Exact source: MP:0009342
